PMC10299809-Table1.XLSX-up-ENSEMBL ID
Homo sapiens, Enrichr library Rummagene signatures

Study: PMC10299809
Set type: gene sets mined from supplementary tables of open-access papers
Resource: https://rummagene.com/

Labelled up (963):
SC5D, PTPRB, TXNDC5, USP6, LACTB, CRIM1, TTC39B, SLC16A12, TBC1D9, MB21D2, SKIL, NID2, DENND11, LAMC2, ROBO1, HUS1, DOCK7, PSTPIP2, TM2D1, LOXL1, TNFRSF19, ITM2A, CD2AP, CREB5, RND3,
PDE1C, COL4A1, ROR1, NIPAL1, GALNT15, OGFRL1, PGM2L1, DDX60, ARHGDIG, POU2F2, KCTD14, RP1L1, MMP10, FILIP1L, F2RL1, ASH1L, LYSMD3, PMCH, SLFN13, RAB7B, SERTAD2, VPS13B, KDELR3, USO1, MAP2,
MX2, ITGB1, CCND2, SEMA3A, CHRNA1, SERPINE2, MOBP, SLC40A1, ESF1, ENAH, GDAP1, COL25A1, TVP23C, MACF1, PTPRR, ABCA13, RAB11FIP2, GBP5, MRAS, KLHL5, LRCH2, EEIG2, PRRG1, GBP2, ZDHHC11,
NCOA7, ZBTB21, SCN3B, NFKBIZ, LAMP2, FBLN5, DNAJC24, P3H2, HELZ2, CPEB2, NFKBIE, NUDT4, SULT1E1, GPRC5A, DENND2B, ARSJ, EDIL3, RSPO3, CRACD, NUP153, RAB3B, TXNDC16, PLEKHA1, ITPR2, ZFHX4,
GXYLT1, SNAP23, IDS, CCND1, FSTL5, FAM177A1, HIVEP1, VIPR1, TNFRSF21, IQGAP1, ZBTB41, PNMA8A, TAF1L, AFF4, RGCC, TRIM16, ARID4B, ITSN1, USP32, BEX2, SMG1, CD200, BLZF1, RGS3, CRYBG3,
KREMEN1, RHOBTB3, SEC24A, SLC41A2, FRMD6, TAP1, ALG11, SAMD8, LPP, ABCB1, RAI14, PIKFYVE, INSIG2, JMJD1C, FBXO32, SULF2, BMP2, CHPF, KDM1B, TNFRSF10B, SNAPC3, RASSF8, MLF1, SHISA3, ABCA4,
P4HA2, DYNLT3, OPTN, GDF5, WWC2, SCML2, MX1, HMCN1, SP4, LPXN, BPGM, MIGA1, ABL2, UBASH3B, MYO6, TUB, BACH1, RGL1, NUAK2, MAP7D3, F2R, ESM1, RNF111, BASP1, POLR2B,
KIAA1217, CELF2, KSR2, CSF2RB, SRPX2, PAPSS2, OGT, CHSY3, WSB2, MMP19, DAAM1, SRD5A3, CCL2, YPEL2, GFRA1, LNX2, LRIF1, PTPN21, PLA2G4A, TMEM182, PDGFD, CUBN, MPP4, CSMD1, NRIP1,
NRK, TOM1L1, BCL2L11, GOLM2, BTBD1, TNFSF15, RTKN2, FNDC3B, IFI27L1, ZBTB38, CHML, ACSL1, ZKSCAN3, PLOD2, FRAS1, IL13RA1, PARD3B, ARMCX2, PPFIBP2, MYO9A, FN1, IFI27, TRAF3, FILIP1, FKBP14,
ROBO2, SLC12A2, ZSWIM6, IL6, PTGS1, NRCAM, ZC3HAV1L, DPYSL3, GK5, RNF6, EPB41, CXCL10, TMEM217B, ACSL4, RASSF2, BST1, NACAD, CXCL11, SCAMP1, TMEM170B, NF1, GLIPR2, IGSF3, MMP24, NTN4,
C1GALT1, OSGIN2, CD109, INTS2, TRIO, RASGRF2, WASHC4, KCTD7, ATM, CCL7, TMEM237, PDGFC, TCIM, FARP2, TAF1, CD14, WDR44, SLC4A7, FAT3, KATNAL1, ZDHHC11B, LIMA1, CD24, PAQR3, PHC3,
EFR3A, IFIT3, CXCL1, RNASEH1, PLS3, STK38L, ENC1, NEXN, OLAH, TNPO1, TGFBR1, SGK1, LUM, RANBP2, TMEM263, TNFAIP3, CXCL2, ATP8B1, PTX3, ACBD3, CTSK, ERCC6, COL12A1, SLFN12, PTGFRN,
GDF15, GPR180, RC3H2, SLC2A10, ARMH4, EPSTI1, COPB1, ZXDB, SORBS2, GLIS3, MAP9, SPOPL, ACKR3, PTGIS, MTMR6, ZKSCAN4, TMEM200A, CYP4X1, SPIRE1, GBP3, GLIPR1, PAWR, RTL5, VCAM1, DKK1,
CLIC4, LOX, SERPINE1, YIPF5, SPRY1, PTPRD, ULK2, DCBLD2, VCAN, IFIT1, UGCG, SPTLC1, ZXDA, TUSC3, GBE1, SLC19A2, MED13, CSGALNACT2, COL1A2, MARCHF4, ARHGEF28, ITGB2, CCN2, APOLD1, HBEGF,
RP2, NUP58, PMCHL1, GDF6, HRH1, JADE1, NOTCH2, BDNF, ATP7A, LTBP1, ATAD2, CCDC186, VGLL3, ZNF607, TGFBR2, IRF6, MILR1, PPP1R3B, OAS2, MMP1, ZNF106, ALCAM, ZNF292, PTAR1, GFPT1,
ZNF471, KIF3A, TUFT1, PDGFB, PRSS23, FUCA1, SERPINB2, AJUBA, DSEL, SLC17A5, CPA4, SEMA6D, MICAL2, CALD1, DNAH5, TPM1, BLOC1S6, CXCL5, CACHD1, YPEL5, LTN1, SERINC1, IRF9, TRUB1, ATF3,
TMEM87B, DCAF12L2, RNFT1, SPRY2, G2E3, TYRP1, RELB, RIGI, LURAP1L, MC1R, SAMSN1, RDX, SELENOM, ZC3H12C, RSAD2, TRMT11, AKAP9, ITGB8, JAK2, LATS1, ENTPD7, CADM3, PODXL2, IL7R, BIRC3,
TGFBI, CEP97, LEPR, ATP13A3, MCC, EPHA5, ICAM1, KLHL13, PCDH19, STX12, MAML2, SSH1, CDKN1A, CEP170, ARMCX3, MAP1LC3B2, COL5A2, NCK1, MEI4, TMF1, UBE2H, SEZ6L2, GBP1, KLRC4-KLRK1, IGFBP5,
CMTM4, STK4, PRKCA, AP1S3, PMAIP1, BIRC2, DUSP16, CD274, PLD6, CDH13, CHM, SLFN12L, MEX3C, PALLD, CCIN, SECISBP2L, SEC22B, PCDHB13, PRNP, RO60, NAALADL2, EIF2AK3, CCL20, KIF21A, RBM12B,
BOD1L1, PICALM, ARRDC4, BEX1, FST, DLC1, NCKAP5, TMEM106A, SETD7, TSPAN8, RAB3GAP2, TENM3, EGFR, CNTN1, LARP1B, FIGN, EXOC8, AKAP12, AFAP1, ATP1B1, S1PR3, APC, OAS3, RHOB, GJA1,
PDE5A, CXCL12, SHC3, TMTC3, IFIT2, MGA, PREPL, BMI1, RND1, PDE3A, CXCL3, FAXC, CACNA2D1, KIFAP3, CLCN4, FRMPD4, ZC3H7B, KLRK1, COPZ2, CDR2, MYH10, SEMA5A, ATP10D, ZNF462, MED13L,
SHPRH, ZDHHC2, LIPG, ITGA11, ELL2, OSTM1, ARL4C, GPRC5B, SIM1, HSPA13, CCL5, KSR1, RASD1, PIEZO2, SPTY2D1, ARID5B, KLF7, MXD1, ZNF644, TNFSF4, EXT1, PLSCR4, IFIT1B, TFRC, ADAM12,
ASPHD1, TVP23C-CDRT4, THSD4, DCAF12L1, MEOX2, SGIP1, ALDH1L2, LYPD1, DENND5A, OSBPL8, SGTB, MTMR10, TXNRD1, DMD, FRK, SNAPC1, GPR65, ARHGAP5, ITGAV, STAM2, E2F7, KITLG, EVI5, TMEM156, SPAG16,
CX3CL1, PCDH17, CA12, PLAU, PDCD1LG2, WDFY3, CCDC85A, EP300, GULP1, LAMP3, FSTL3, CEP350, ARID3A, FGD4, PLCXD2, ZNF267, ANKRD12, MYO1D, ANTXR1, SACS, MFAP3, STAT1, NEK7, E2F3, SDK1,
PSD3, TMED7, FTH1, ANKRD50, ALDH1A3, DST, FBXO6, PCDHB8, NFE2L3, SNX16, LYPD5, CXCL6, TSPAN13, SOX17, LRRC17, LATS2, PFKFB2, GABARAPL3, ALOX5AP, TCAF1, SLFN11, IQGAP2, ZNF236, FOSL2, PHLDB2,
PTPN14, SLC2A6, FBN1, DIAPH3, IFIH1, TMEM217, SLC35F5, DIO2, KCTD16, SEC23A, GOLIM4, EIF5A2, UPF2, ANXA3, TMEM181, SDC4, NMT2, TNFRSF10C, RAB33B, CCDC190, PAPLN, CFAP276, RUNX1, MAP1LC3B, JAG1,
TPST1, LPCAT2, TMC7, ZBTB11, USP31, CCN1, EFR3B, SIK2, PTPRJ, EPM2A, GNA13, GXYLT2, INHBA, WDFY1, PDP1, NEDD4L, SLC35D1, FBN2, GOLGA4, SLC25A24, GAREM1, GRAMD2B, TAF13, SGCG, COG6,
VMP1, RARB, SCAF11, PHTF2, LYPD6, BRWD3, RIT1, FAT1, RGS7, TBC1D8B, ITGA4, CEP135, ARHGAP29, COL11A1, ALDOC, PDLIM3, KIF5B, TNFRSF10D, NAV3, UFM1, STC2, UHMK1, TMTC1, SUSD5, SGPP1,
ELFN2, IL1A, SPOCK1, P4HA1, DLG5, IL4I1, FAM114A1, SLC7A2, HAS2, PKP2, RELN, YIPF6, FERMT2, IGF1, PRR15, GALC, AKAP11, EDN1, TBX3, TVP23B, GABARAPL1, KHDRBS3, HDAC9, CFAP97, TTLL7,
MAP3K1, HECW2, KMT2C, SSR1, LTB, PANK3, SLIT2, SLC7A14, GALNT7, SEL1L, SLC39A6, SLC38A2, TAOK1, CD83, BACH2, CD69, CTSS, FGD6, BIRC6, PTPRF, SOWAHC, RTN4, MBNL2, PLA2G4C, KIT,
YTHDF3, TLR2, TSC22D2, CDON, SLC35A3, TMCC1, GADD45B, TNFRSF10A, PMCHL2, CALU, RAB23, OAS1, HHIP, CH25H, DRAXIN, NEB, XIRP2, BLTP3B, PRKACB, ZBTB6, TNFRSF9, CDK6, ABI3BP, SLFN5, LRRC7,
SULF1, DNAH8, PANX1, OXR1, GDF7, EAF1, ANKRD1, RALGAPA1, SDC2, ZNF697, MAST4, WARS1, MMD, ETS1, COL4A2, PIK3CB, GOLT1B, MON2, RNF41, LRP12, KLF6, FRYL, CXADR, SNTB1, PVR,
PTGS2, H2BC18, MYL9, LACC1, SHROOM3, TFAP2A, KLHL28, PRRC1, TRAK2, PLBD2, MCTS2, CYTH3, TENT5A, SEMA4F, NOCT, TANK, TNS3, F2RL2, SQSTM1, RXFP1, OCRL, STARD13, LRRC8E, UAP1, ATP6V0A1,
STON1, OTOGL, TOX, CLIP4, ZFC3H1, TGFA, BTAF1, TMEM45A, ENOX1, PJA2, DUSP8, TRIM16L, LRRC8C, CSNK1G1, SEC31A, TMEM35A, DRAM1, VDR, ARF4, FNDC3A, NFKB2, RELL1, CTBS, UFL1, ATOH8,
CDH2, IGSF23, MEGF9, ZNF518A, CDH10, EXOC6B, RIPK2, LOXL4, TNFSF18, OCIAD2, EEA1, COL3A1, UBD, FAM89A, SYNE1, CPEB4, TXK, SEMA3C, SEMA7A, PRKCE, ZSCAN22, ZNF670, TGFB2, SELE, GLCE,
COMMD3-BMI1, IFI44, ADAM9, GNG12, IFI44L, DYNC1LI2, SEMA3D, TAGLN, CERKL, TRAF1, TMED7-TICAM2, MYOZ2, CDK14, SEC24D, NEDD9, CCNE2, HMGCS1, SH3BP4, TSPAN2, ASXL3, SIX4, LUZP2, MAMDC2, FBXL13, SLIT3,
HTRA1, MTF1, PDLIM5, RAB30, BDP1, SDE2, FAM91A1, CEMIP2, TIFA, STON1-GTF2A1L, IPMK, THBS1, IFI27L2, GNE, ADGRG4, INA, EGR1, UBXN4, MORC3, INSYN2B, FBXL16, GLRB, PDZD2, LMAN1, LARP4,
FNIP1, TENT4B, MAFF, LNPK, SLC16A4, SAMD4A, SLC7A11, MAPRE3, IRF2BPL, SHTN1, AMPH, COL8A1, PGM3, SPICE1, ZNF217, ZNF770, ATP6V1A, NEGR1, FEM1C, KIF13A, TBX18, SYT11, NBEAL1, MCTP1, TMEM150C,
ASTN2, ELAPOR1, AGL, TRIM23, TRAM2, KLHL27, CFAP91, DCN, GADD45A, TUBA1A, ITCH, KIDINS220, PRR14L
